# familial adenomatous polyposis 3

Organism: Mus musculus
Source: Alliance of Genome Resources disease annotations
Evidence codes: IEA electronic annotation

A familial adenomatous polyposis that has material basis in homozygous or compound heterozygous mutation in the NTHL1 gene on chromosome 16p13.

Associated genes (1):
- Nthl1 (nth (endonuclease III)-like 1 (E.coli)): implicated via orthology, IEA based on NTHL1 (Hsa)

Identifier: DOID:0080411
Synonyms: FAP3; NTHL1-DEFICIENCY TUMOR PREDISPOSITION SYNDROME; NTHL1-RELATED CONDITION; NTHL1-RELATED DISORDERS
Parent terms: is a familial adenomatous polyposis; is a autosomal recessive disease
